# NCI-H524

Organism: Homo sapiens
Source: Harmonizome dataset COSMIC Cell Line Gene Mutation Profiles
Set type: cell line
Association: gene-cell line associations by mutation of gene in cell line
Measurement: gene mutation by data aggregation

Genes (685):
ERO1A MTMR11 RBBP4 GRIA3 RAG2 MDGA2 MIIP SQOR USHBP1 LRRK2 SYNRG TRPM1 SYNE2 SNAPC4 INTS6 PLIN2 UNC80 SYN3 ELN WDR62 ZNF415 CHTF18 OR10S1 ZNF492 TRPM5
EHMT2 IPO5 EFL1 MASP1 ENPEP CDHR5 MROH2B SIRPG CASP14 CYLC2 CDC73 SLAMF6 ZNF544 SAMD3 RSL1D1 RBAK OR10H2 CNTNAP5 USP20 MCCC1 ATR EN2 GATD1 FSCN2 TP53
TLR6 SLC44A4 ITGB2 ELP2 TRPV2 NUP133 MMEL1 AIF1 NTNG2 IRX4 RIPOR2 TMC5 KIF2B RAMP1 SLC8A3 PCDHGB6 PALLD DRD3 OR5L1 ADAMTSL1 EIF3E CASKIN1 SLC39A3 DISP3 SNX33
TPM3 CSAD DNAI2 LGALS3BP LAPTM4B CRYGB COL11A1 SLC4A5 RGS22 ENTPD8 GK5 WNT3 MSN LIG1 GLRA3 PPFIA4 TUBG2 TNRC18 CAMK2G LTBR ATM SVOPL COL4A2 MAEL ROBO2
CEP43 PRAMEF4 PARD3B ZNF763 OR10W1 SPTB CABIN1 U2SURP MACROH2A2 ZIC1 SEC24B ZNF512B ANKRD18B GABRB2 COX5A ENPP7 CNOT4 COL15A1 GPR84 OR9G4 CTSF ACSM5 OR5T1 LILRA4 CNTN3
MAEA TAOK1 PLA2G4F CALCB CD209 BEGAIN CLDN4 IL1R1 OR5AC2 CDK15 FASN KIF13B CHSY1 UNC13C LRCH1 IFT52 MRGPRX3 HYDIN TLN2 SERINC2 AHRR DNAJC13 FNDC3A AHNAK2 NDRG2
PCSK1 SLC9A1 TACR3 MBNL2 SEZ6L ZNF407 TMEM200C FBXO10 OR4D2 PREP MAGED1 GOLGA1 PADI3 RB1 GREB1L GLP2R ABCA13 TBXT IBTK CDH1 ITIH2 PRR5 NPHS1 SPMAP2 PRMT5
ZNF669 MAST1 ADAMTS16 KRTAP1-5 FAM47B CYP4F3 ALDH1L1 ERMAP PCDHGB4 GZMB ZNF184 TFR2 RASGRF1 SHANK1 TNRC6C HCN2 SLF2 CDC25B CD1A ADAP2 AWAT1 PDLIM5 MUC12 VAV3 TRIM46
CCDC71 HSP90AA1 GTPBP1 MFGE8 KLHDC8B SEMA5B SLC67A2 SP100 KIF1A EFCAB8 USP32 MYO18B SSUH2 GALNT1 SCAF11 BTNL9 MDN1 ST13 OR2T33 IFNA7 KCNC3 ITGAX RHBDF1 CNTN1 SLC49A3
RTL1 SCRIB MYH8 OR10G8 CYP26B1 VWA5A ZDHHC6 LARGE2 SART1 SLC26A7 SYT14 GET3 MUC4 MAP2 FILIP1 INPP5J OR4S1 NLRP10 DRD2 KAT14 MBNL3 CD44 GGA3 RIN3 CCNE1
REV3L TTC38 ADAMTS14 SETDB1 MAP3K10 NFATC2IP ROCK1 GRM7 IZUMO1 ALPK3 CRYAA CMTR2 AMDHD2 HRNR ZFP36 APBB2 ZNF282 EEA1 PTPRO SSTR5 CES3 PRKCI ZFHX3 ARG1 UNC93A
PYGB NCEH1 BRIP1 NOMO1 COL12A1 OR10G6 NUB1 CRY2 STAB2 SMOX INTS8 GDF10 USF3 ZNF484 LIMK2 OR5H1 FCRL3 DND1 PICK1 BAHD1 LRBA GATAD2A ABCC5 CDH11 RNH1
DDX24 TMEM38A LYST PHC2 CNGA3 TSC1 GRM8 TSPAN7 KLHL1 THBS4 ZSCAN10 MSRB2 PRAMEF17 ERGIC3 TNXB TUBGCP6 TTC6 ELFN2 EPB41L3 SYDE2 CCDC81 ZXDA ARHGAP1 KRT77 SPTLC1
SEMA5A NOP2 EVI5L CYFIP1 TCF20 TNS4 MYH15 TRPM2 OR51B2 RABEP1 PCDHGA7 HCN1 ITGAV GRINA EXO1 CBLL2 CAPSL SOX5 JPH3 TMCO4 UQCRQ SIGLEC7 ANGPT2 SLC33A1 CCNT2
AMOT YTHDC1 LAMA2 ST7 P2RY1 DEFA5 CDH2 TPO HELZ DDX53 CNKSR2 ANKRD26 PHIP FCAR ZNF26 TEX35 IGSF3 HUNK PACSIN3 CLN3 ZFHX4 PI4KA SPAG17 ZNF16 PRKDC
MYH2 NDC80 ARF5 COG3 ERGIC1 ZNF91 VMA22 IREB2 OTUD7B PIK3R4 SON LZTFL1 APRT UST MSI1 GPAA1 GOSR1 KRT35 SIPA1L1 SSH1 CSMD3 FYB1 CAV1 CASP10 RASSF2
SUPT20H OR5D13 NAV3 OR8I2 IL31RA ZNG1C TTN ABCA9 SATL1 IL33R MCM7 WDR4 PRKCQ ROBO3 H3-5 CFAP52 FRMD6 PTGR2 COMP PRMT8 GARNL3 NBAS ALYREF ZNF121 KPRP
SCG3 GOLGA2 INPP5B UPP2 NELL1 GPR78 BLTP1 DOK5 CDH5 MUC16 RESP18 EPHB6 PNKD IGHMBP2 VSIG4 FAH COX16 SLITRK3 ARHGEF9 ZNF273 UNC79 CTNNBL1 RYR1 ABCC3 CUBN
FRMPD4 NDST4 CCDC142 DROSHA MYCT1 CAMKK2 ACO2 NFXL1 CSRP3 IP6K3 TMEM41A SLC1A6 NOL3 RMND5A FRG1 RBP3 CRYM CALCR ANKRD11 PTPRK ANKK1 C2CD5 SGTA NCAM1 WFS1
HIVEP1 POSTN TIA1 DYNC1H1 OR6T1 DST ZNF548 NUDT1 OR9Q2 NPAT AAAS GRIK2 STATH COL6A5 PROS1 ZNF423 CLN6 GTPBP3 ICOSLG REG3G VCAN SLC30A10 RRBP1 POTEE CES2
APBA2 KNG1 ZNF292 NCKAP1 FBXO25 SERPINE1 ZNF416 FSTL5 ZC3H7A ABCA8 HLA-DQA2 PPFIBP1 FBN2 ETV4 CACNA1I DDHD1 AKAP11 PRSS53 ANK1 ZFR TEKT1 ATP8B4 GGT1 KAT2A VSIG10
PTGES3L-AARSD1 MUSK ZBTB34 WDR55 KRT33B TEX11 SYNPO2 RPGRIP1 GARRE1 WDR31 CMAS NHSL2 HERC1 LPAR4 PPM1B ARAP1 SHCBP1 WDR7 CUX2 TOX3 HLA-C P4HA2 CCDC33 DLGAP2 PLCL1
FOXO3 ULK1 MYEOV SLC47A1 KIAA1671 BNC1 DHRS9 CTNND2 NPIPB15 MDFI ZBTB10 SLC22A2 OR10C1 PKD1L1 MSLNL RB1CC1 AKAP9 GRIA1 AP1G1 PCDHB18P LMBRD2 PKP2 ADGB TMEM14B DCC
PCGF1 KLHL5 OR4N2 N4BP2 TUBGCP5 IFNA5 PROM1 RNF145 OR4A13P PEAR1 UBQLNL CUL1 PTGDR SEC14L5 MPP1 CDK4 ZNF426 CPTP FAT3 POLQ OOEP TNPO2 SLC22A10 RCE1 SPHKAP
SPAG11B TMEM132C THSD7B DCHS1 CRNKL1 RASD2 ATP2B3 NARS2 LRRC14 HADH DHDH DKK4 KARS1 ZBTB1 ERMN BAALC SYT13 DAPK1 SCCPDH ESYT3 PTGFRN DMRTA1 RSPO2 RLBP1 CDH12
SENP5 PCLO SAGE1 POPDC3 SEC14L1 DSCAML1 ASAP2 VPS36 DIPK1A DLL1 ZNF490 RGP1 KCNB2 TRPC3 RFX3 ACSL1 ATAD5 IZUMO3 NOS1 GSDMB ADNP2 TTC9C AQP6 DOP1A AARSD1
KLRC2 MEGF10 PKHD1 ZNF491 FADS2 SMYD4 TMEM132B TMEM132D OR1E1 SLC9A3 PCDHGA10 KMT2A NRIP1 PHF21A DGKG CDK5RAP3 ENTPD2 KRT8P11 PLEK OTOP3 SMG7 FBF1 FAM3B NBEAL2 EP300
FCN2 SVEP1 ZMYM1 CNTRL TAF2 GRM5 NEFM NRXN1 OR8B4 FSTL4
